Organism: Homo sapiens
Source: Harmonizome dataset GeneRIF Biological Term Annotations
Set type: biological term
Association: gene-biological term associations from literature-supported statements describing functions of genes
Measurement: association by literature curation

Genes (44):
CDK6, XCR1, PIM1, CD34, BRD2, NPM1, LYN, NFKB1, BSG, TP53, MCL1, EPHA2, AXL, AKT1, JAG1, RPS6KB1, LRP1, EDNRB, MMP2, MIR155, STAT3, EFNB2, BCL2, FLI1, CBL,
MKI67, XBP1, CXCR4, IL3RA, BRD4, CCL20, PECAM1, EDNRA, ID1, IL6, MYC, SKP2, HIF1A, CTNNB1, PROX1, VEGFA, ANG, OSM, DLL4

Set: kaposi
